Organism: Homo sapiens
Source: miEAA, NPInter mature

microRNAs (14):
hsa-miR-1324 hsa-miR-145-3p hsa-miR-196a-3p hsa-miR-196b-3p hsa-miR-3143 hsa-miR-3185 hsa-miR-377-3p hsa-miR-615-3p hsa-miR-658 hsa-miR-762 hsa-miR-765 hsa-miR-802 hsa-miR-887-3p hsa-miR-98-5p

microRNA set: LRRC37A2
